Organism: Mus musculus
Source: CellMarker 2.0
Tissue: Retina
Condition: normal

Marker genes (3):
- Pax6 (paired box 6): experiment (PMID 30886411)
- Vsx2 (visual system homeobox 2): experiment (PMID 30886411)
- Slc6a9 (solute carrier family 6 (neurotransmitter transporter, glycine), member 9): experiment (PMID 30886411)

Cell type: Fibroblast, Retina
Cell Ontology: CL:0000057
Papers: Scalable analysis of cell-type composition from single-cell transcriptomics using deep recurrent learning. Nature methods 2019 (PMID 30886411)
